# normal histone H3-K9 trimethylation at centromere inner repeat during vegetative growth

Organism: Schizosaccharomyces pombe
Source: PomBase single-locus phenotype annotations

A cellular process phenotype observed in the vegetative growth phase of the life cycle in which the trimethylation of lysine at position 9 of histone H3 at the centromere inner repeat region is normal (i.e. indistinguishable from wild type).

Genes whose perturbation gives this phenotype (1):
- msc1 (Swr1 complex histone demethylase subunit Msc1): msc1delta (deletion, Chromatin immunoprecipitation experiment) PMID:19164572

Identifier: FYPO:0008203
Parent terms: is a normal histone H3-K9 methylation at centromere inner repeat during vegetative growth
